# RSRC2

Organism: Homo sapiens
Source: miEAA, miRTarBase mature

microRNAs (21):
hsa-miR-4421 hsa-miR-629-5p hsa-miR-6748-3p hsa-miR-552-5p hsa-miR-6793-5p hsa-miR-6839-3p hsa-miR-1228-3p hsa-miR-6868-3p hsa-miR-1237-3p hsa-miR-1-3p hsa-miR-26b-5p hsa-miR-4540 hsa-miR-490-3p hsa-miR-5699-3p hsa-miR-197-3p hsa-miR-186-5p hsa-miR-1248 hsa-miR-649 hsa-miR-4795-5p hsa-miR-6838-3p hsa-miR-6884-3p
